# PMC2774770__F1

Organism: Homo sapiens
Source: Harmonizome dataset PFOCR Pathway Figure Associations 2023
Set type: pathway

IL-4 induces an alternate pathway for BCR signalling (Pathway Figure Optical Character Recognition, )

Genes (15):
- ATF2 (activating transcription factor 2)
- BAD (BCL2 associated agonist of cell death)
- BCL10 (BCL10 immune signaling adaptor)
- BLNK (B cell linker)
- BTK (Bruton tyrosine kinase)
- CASP9 (caspase 9)
- FOS (Fos proto-oncogene, AP-1 transcription factor subunit)
- GRB2 (growth factor receptor bound protein 2)
- JUN (Jun proto-oncogene, AP-1 transcription factor subunit)
- LYN (LYN proto-oncogene, Src family tyrosine kinase)
- MALT1 (MALT1 paracaspase)
- PDK1 (pyruvate dehydrogenase kinase 1)
- RAF1 (Raf-1 proto-oncogene, serine/threonine kinase)
- SRC (SRC proto-oncogene, non-receptor tyrosine kinase)
- SYK (spleen associated tyrosine kinase)

Study: PMC2774770
Link: https://pfocr.wikipathways.org/figures/PMC2774770__F1.html
